CREB3L4 (cAMP responsive element binding protein 3 like 4)
Homo sapiens, ChEA3 tissue library, osteoblast

Content: genes co-expressed with the factor in samples of this tissue

Co-expressed genes (300):
PHB2 XAB2 TUFM ART5 GALK1 UCK1 OAS1 TBCC DHPS RPL18 MRPL10 OR2B6 DHRS13 WDR54 GCK PADI3 FSD1 STOX1 PLSCR1 RPS6KA1 NAT14 RFC5 EXOSC2 ARRB2 RPL7A
MCAT POC1A EMID1 RPS5 HEXIM2 IMP3 SPINT1 RAB38 GTF3C5 MRM3 THOC6 TARBP2 WRAP53 CUEDC2 EBI3 RNASEH2A ECSIT PIH1D1 TACO1 SLC37A4 CYP2S1 SMPDL3B FKBPL GPANK1 RUVBL2
GINS2 MRPL49 NPRL2 PSMB9 CXCL5 C1QL4 USP18 RPS6 GPS1 RACK1 MRPS18B PIM2 MACROH2A1 ETV4 FMNL1 ISCA2 CSTF1 PCNA TSFM PSME1 UBD USF1 KCTD14 MRPL38 OTUB1
MRPL17 JMJD7 UGT3A2 DENND2A RSAD2 TMSB10 UBE2C IMPDH2 AIP CWF19L1 CDK4 NUBP2 NOSIP HADH TCEAL7 UNG SLC38A3 PRIM1 IDH3B HSPBP1 RAB34 RNF5 UQCRC1 LGALS1 MRPS34
CDT1 IFI35 PSMB8 H1-10 CARHSP1 TRAIP IFIT1 RPS14 LCE1F RPS7 RPL14 RPS3A PCIF1 DYNC2I2 RFC2 RPL19 CCL2 CDC25C MCRS1 HROB NDUFV1 RUVBL1 MRPS2 DRG2 RMI2
CAPG GFRA3 TK1 EEF1G RBPMS2 SNRPB ETNK2 ASF1B DNTTIP1 POLD2 POLE2 KHK TMEM101 CADM4 PTMA RPL35 NCAPH2 TECR RPL10A AIF1L EED HMMR RPA2 THAP7 NIF3L1
GATB BIRC5 RPP25L GINS3 FUZ NXT1 MRPL58 LSM2 STOML2 RPS10 ZNF581 NDUFS3 RPS11 SLC25A11 CNPY3 KHDC1 RAE1 PPP1CA GINS4 FAM187A USP44 RHEBL1 CHEK2 AURKB EXOSC5
CKS1B NELFE METTL2A TSEN34 NRTN STX5 CCNB1 SAP30BP FANCL QARS UBL7 ITPRIPL1 RPS3 OSER1 MYO5C OASL TMEM223 DRD2 CIDEA ALDH16A1 MX1 IFIT3 NUDT5 CYC1 CCL7
SHMT1 CCT4 HAUS4 TNIP1 FANCG GTPBP6 TMEM106C MRPL2 GPN1 GPSM3 ECHS1 PRDX2 YJU2 TOMM22 EIF4A3 LSM4 TYMS DTNB ABI3 SLC25A5 NELFCD RASSF10 ILKAP RPSA NLE1
UBB COMMD4 ERI3 CDC20 ADSL HDAC1 RPL5 GATC CAMK2N2 B3GNT3 KLRC2 RFC3 GPX1P1 MVB12A FIRRM PHF19 APBB1 CLP1 GRK6 CXCL1 UBE2L6 ATP5MC2 TOE1 SNRNP40 RPL14P1
MCM2 GEMIN7 PHB1 RPS16 SLC25A10 RPL36 DCTPP1 EFNA1 HES7 HDGF PRMT1 GET3 RPL8 GLS2 HERC5 EEF1A1 RAMP2 NOP56 ACADS PRIM2 RIBC2 VPS72 DRG1 SH3BP1 FCMR
RP3-461F17.3 KIF22 RPL27 RANBP1 MT1A SERPINA1 PRTFDC1 VMA12 C1QTNF2 PMF1 MRPL43 TRPM2 PAFAH1B3 RRM2 COQ9 BCKDHA DNPEP PSMD13 CUTA PTOV1 WDR18 SUPT4H1 NIPSNAP1 SAAL1 EIF3G
